Organism: Homo sapiens
Source: miEAA, NPInter mature

microRNAs (27):
hsa-miR-1184, hsa-miR-1229-3p, hsa-miR-1246, hsa-miR-1294, hsa-miR-15a-3p, hsa-miR-15b-3p, hsa-miR-16-1-3p, hsa-miR-193b-3p, hsa-miR-195-3p, hsa-miR-2110, hsa-miR-3134, hsa-miR-3142, hsa-miR-32-3p, hsa-miR-374b-3p, hsa-miR-424-3p, hsa-miR-4269, hsa-miR-4271, hsa-miR-4279, hsa-miR-4312, hsa-miR-497-3p, hsa-miR-520d-3p, hsa-miR-524-3p, hsa-miR-545-3p, hsa-miR-548k, hsa-miR-6838-5p,
hsa-miR-922, hsa-miR-92a-1-5p

microRNA set: UNC5B
